Relations of Homo sapiens IGF2R in MSigDB transcription factor motif sets, through Pathway Commons

IGF2R has its expression controlled by ARNT; ATF3; EBF2; ETS2; LEF1; MAX; MYC; NKX2-1; SOX9; SREBF1.